Relations of Homo sapiens PCDH11X in curated interaction databases, through Pathway Commons

PCDH11X interacts with NRAS (BioGRID) [PMID 30639242]; PPP1CA (IntAct/BioGRID) [PMID 19389623]; PSMD14 (BioGRID) [PMID 30745168]; RPL10A (IntAct/BioGRID) [PMID 30021884]; TRIM25 (BioGRID) [PMID 29117863].